# SB-245392

Organism: Homo sapiens
Source: DSigDB
Evidence: kinase inhibitor profiling, GSK panel

Targets (1):
- MAPK14 (mitogen-activated protein kinase 14): 5.01% of control activity at 1uM
